Mmb_325, allen brain
Homo sapiens, Human Reference Atlas ASCT+B tables

Located in: hypothalamus
Organ: allen brain
References: Siletti, Kimberly et al. 2022. "Transcriptomic diversity of cell types across the adult human brain." bioRxiv. https://doi.org/10.1101/2022.10.12.511898; https://doi.org/10.1101/2022.10.12.511898

Gene markers (4):
FSHR, LINC00410, RP11-460M2.1, RP3-401D24.1
